Relations of Homo sapiens C2CD2 in MSigDB transcription factor motif sets, through Pathway Commons

C2CD2 has its expression controlled by CEBPA; CEBPB; CEBPD; FOXO4.